Gene set: LSM3
Organism: Saccharomyces cerevisiae
Source: YeastEnrichr library PPI Hubs BioGRID 2018
Set type: interaction partners of the named gene

Genes (67):
AIM3, BAS1, BRO1, BRR2, CCR4, CDC33, CDC39, CLF1, DCP1, DCP2, DEF1, DHH1, DIB1, EDC3, GCD7, GIS2, GNA1, IML1, LRG1, LSM1, LSM2, LSM3, LSM4, LSM5, LSM6,
LSM7, LSM8, MFA2, MOT2, NAB2, NAM7, PAT1, PET309, PGK1, PRP19, PRP24, PRP3, PRP31, PRP4, PRP6, PRP8, RAD18, RPL13B, RPL41A, RPL4A, RPL4B, RPS7A, RSO55, SLF1, SLX5,
SMB1, SMD2, SME1, SMX3, SNR14, SNR6, SNR7-L, SNR7-S, SNU114, SNU66, SRO9, SWR1, TAE1, TEF1, TEF2, VAM6, XRN1
